GO term: protein K29-linked deubiquitination
Species: Macaca mulatta
Database: Gene Ontology annotations
Description: A protein deubiquitination process in which a K29-linked ubiquitin chain, i.e. a polymer of ubiquitin formed by linkages between lysine residues at position 29 of the ubiquitin monomers, is removed from a protein.
Identifier: GO:0035523
Synonyms: protein K29-linked deubiquitinylation; protein K29-linked deubiquitylation
Parent terms: is a protein deubiquitination
Aspect: biological process
Evidence codes: IEA electronic annotation

Genes annotated directly (3):
- OTUD6A (OTU deubiquitinase 6A): involved in, IEA
- YOD1 (YOD1 deubiquitinase): involved in, IEA
- ZRANB1 (zinc finger RANBP2-type containing 1): involved in, IEA
